multiple congenital anomalies-hypotonia-seizures syndrome 2
Danio rerio, Alliance of Genome Resources disease annotations

A multiple congenital anomalies-hypotonia-seizures syndrome that is characterized by X-linked recessive inheritance of dysmorphic features, neonatal hypotonia, myoclonic seizures and variable abnormalities involving the central nervous, cardiac, and urinary systems that has material basis in mutation in the PIGA gene on chromosome Xp22.

Identifier: DOID:0080139
Synonyms: DEE20; developmental and epileptic encephalopathy 20; early infantile epileptic encephalopathy 20; EIEE20; glycosylphosphatidylinositol biosynthesis defect 4; GPIBD4
Parent terms: is a early infantile epileptic encephalopathy; is a X-linked recessive disease; is a multiple congenital anomalies-hypotonia-seizures syndrome; is a developmental and epileptic encephalopathy
Evidence codes: IEA electronic annotation

Associated genes (1):
- piga (phosphatidylinositol glycan anchor biosynthesis, class A): implicated via orthology, IEA based on PIG-A (Dme), PIGA (Hsa)
